POLR3G (Homo sapiens): relations recorded in MSigDB transcription factor motif sets

POLR3G has its expression controlled by SP1; TCF3; ZBTB14.